cellulase activity
Saccharomyces cerevisiae S288C, Gene Ontology annotations

Catalysis of the endohydrolysis of (1->4)-beta-D-glucosidic linkages in cellulose, lichenin and cereal beta-D-glucans.

Identifier: GO:0008810
Parent terms: is a hydrolase activity, hydrolyzing O-glycosyl compounds
Aspect: molecular function
Evidence codes: TAS traceable author statement

Genes annotated directly (1):
- EGT2 (Egt2p): enables, TAS PMID:11046133
